Organism: Homo sapiens
Source: HGNC gene groups

Members (11):
RPPH1, RPP38, RPP21, POP4, RPP14, POP1, POP7, RPP25, RPP30, RPP40, POP5

Gene group: Nuclear RNase P complex subunits
Ribonuclease P (RNase P) is an important ribonucleoprotein (RNP), responsible for the maturation of the 5' end of precursor tRNAs (pre-tRNAs). References: PMID:28971852, PMID:38336296, PMID:28697848, PMID:34638646.
Identifier: HGNC group 3374
Parent terms: subgroup of RNase P complexes
